GO term: Ino80 complex
Species: Danio rerio
Database: Gene Ontology annotations
Description: A multisubunit protein complex that contains the Ino80p ATPase; exhibits chromatin remodeling activity.
Identifier: GO:0031011
Synonyms: INO80 chromatin remodeling complex
Parent terms: is a INO80-type complex; part of nuclear chromosome
Aspect: cellular component
Evidence codes: IBA biological aspect of ancestor; IEA electronic annotation

Genes annotated directly (3):
- nfrkb (nuclear factor related to kappaB binding protein): part of, IEA
- ino80c (INO80 complex subunit C): part of, IEA; IBA
- ino80 (INO80 complex ATPase subunit): part of, IEA; IBA

Genes annotated directly: part of, IBA (4):
- actr8 (actin related protein 8)
- ruvbl1 (RuvB-like AAA ATPase 1)
- ruvbl2 (RuvB-like AAA ATPase 2)
- tfpt (TCF3 (E2A) fusion partner)
